# RIPK3

Organism: Homo sapiens
Source: Harmonizome dataset Kinase Library Serine Threonine Kinome Atlas
Set type: kinase
Association: substrate-kinase associations from high-thorughput phosphoproteomics data
Measurement: protein phosphorylation by PSPA

receptor-interacting serine-threonine kinase 3. The product of this gene is a member of the receptor-interacting protein (RIP) family of serine/threonine protein kinases, and contains a C-terminal domain unique from other RIP family members. The encoded protein is predominantly localized to the cytoplasm, and can undergo nucleocytoplasmic shuttling dependent on novel nuclear localization and export signals. It is a component of the tumor necrosis factor (TNF) receptor-I signaling complex, and can induce apoptosis and weakly activate the NF-kappaB transcription factor. [provided by RefSeq, Jul 2008] (NCBI Entrez Gene Database, 11035)

Genes (100):
ZNF354B RAB18 LYST KIAA1671 SON ADRB2 KALRN TOR4A SACK1H TERF2IP KMT2D CRACDL NCF1 PPP1R10 USP13 KIF20A MKI67 HASPIN RGL1 HAUS8 LRCH4 KCNJ1 DAPP1 NF1 FGD5
PLEK NCAPD3 LTF LTV1 LAMTOR4 PRPF38B RPS7 SF3B1 ADD1 AKNA NADK PLEK2 PBRM1 IRAG1 MYBL1 PIGB ATR KIT MAPKAP1 MIB1 TACSTD2 SMCHD1 RUNX2 RUNX3 TUBGCP2
SRBD1 DAPK1 ZNRF2 PLCG2 GABRB3 SLC14A2 RGS18 ARHGAP23 GNA15 LRRC40 ZKSCAN1 KNL1 MIDEAS FASN DENND2B DENND2C CDC42EP4 SERPINB9 RIN2 RAPGEF6 RAN CDCA2 KIF16B DOCK10 KIF4A
SH2D3C BRPF1 BCR RASSF1 ZFP36L1 CDK16 CDK17 DDX20 SPEG ZC3H7A TMEM35A RASIP1 NUMA1 NKD2 SUN1 DDX39A BLVRA NCAPH ARRB1 PPP1R3G CDC27 SETD1A SNX17 MAST1 ZNF354A
